Organism: Homo sapiens
Source: GenCC gene-disease validity submissions

Genes (1):
- SKIC2 (SKI2 subunit of superkiller complex): moderate (autosomal recessive, Ambry Genetics); definitive (autosomal recessive, ClinGen) PMID:22444670 PMID:25064072; strong (autosomal recessive, Labcorp Genetics (formerly Invitae)) PMID:22444670 PMID:23302111; strong (autosomal recessive, PanelApp Australia) PMID:22444670 PMID:29334452; 1 more

Disease: trichohepatoenteric syndrome 2
Identifier: MONDO:0013818
